positive regulation of intrinsic apoptotic signaling pathway
Drosophila melanogaster, Gene Ontology annotations

Any process that activates or increases the frequency, rate or extent of intrinsic apoptotic signaling pathway.

Identifier: GO:2001244
Synonyms: positive regulation of intrinsic apoptotic pathway; positive regulation of intrinsic apoptotic signalling pathway; positive regulation of mitochondrial-mediated apoptotic pathway
Parent terms: is a positive regulation of intracellular signal transduction; is a positive regulation of apoptotic signaling pathway; is a regulation of intrinsic apoptotic signaling pathway
Regulates: positively regulates intrinsic apoptotic signaling pathway
Child terms with annotated genes: positive regulation of intrinsic apoptotic signaling pathway in response to DNA damage (1); positive regulation of endoplasmic reticulum stress-induced intrinsic apoptotic signaling pathway (1); positive regulation of intrinsic apoptotic signaling pathway by p53 class mediator (1)
Aspect: biological process
Evidence codes: IMP mutant phenotype

Genes annotated directly (1):
- Recs1 (Recs1): involved in, IMP PMID:34767445

Further genes annotated to more specific terms (2):
Clbn Erasp
